Organism: Schizosaccharomyces pombe
Source: PomBase single-locus phenotype annotations

Genes whose perturbation gives this phenotype (2):
- hmt2 (sulfide-quinone oxidoreductase): hmt2-E396K (amino_acid_mutation, Not assayed or wild type, cell growth assay) PMID:10224084; hmt2delta (deletion, cell growth assay) PMID:10224084
- pos5 (NADH kinase Pos5): pos5delta (deletion, cell growth assay) PMID:41926382

Phenotype: sensitive to sulfide
A phenotype observed in the vegetative growth phase of the life cycle in which cells show increased sensitivity to sulfide (S2-). Cells stop growing (and may die) at a concentration of sulfide ions that allows wild type cells to grow.
Identifier: FYPO:0001414
Synonyms: hypersensitive to sulfide; sensitive to sulfide during vegetative growth; sensitive to sulfide ions; sensitive to sulphide
Parent terms: is a increased sensitivity to chemical during vegetative growth
